Transcription factor: PBX1 (PBX homeobox 1)
Species: Homo sapiens
Database: ChEA3, Enrichr query co-occurrence library
Content: the 300 genes that most often appear with the factor in gene lists submitted for enrichment analysis

Co-occurring genes (298):
NFIB, NCOA3, NFIA, PXDN, TCF7L2, MEIS1, MEIS2, SOX4, EGR1, DDR2, PLPP3, LRIG1, ANK3, HHAT, THBS1, IGFBP5, JUN, ID2, ATP1B1, DPYSL2, SERPINB8, FOS, ITM2C, DLEC1, BHLHE40,
TPM1, MEF2C, NAV2, TXNIP, IGF1R, CTDSP2, TSC22D1, HOOK1, EPHA4, CELF2, VCAN, FOXP1, TNS1, ARID5B, PTP4A3, PIK3R1, CLU, AURKB, TIMP3, LTBP1, CADM1, ID3, ADGRL2, CCND2, NR2F2,
IGFBP3, RGS2, PCDH7, EPAS1, CITED2, SOX9, FN1, DDIT4, DUSP6, MARCKS, AUTS2, CALD1, SORBS2, FGFR1, SETBP1, NRP1, LIMCH1, MLF2, RORA, TRIM2, CDH2, TGFB2, ZEB2, APP, EFNB2,
FGFR2, SERPINE2, DCLK1, SMAD3, BCL11A, PRNP, ZMIZ1, FOXO3, GJA1, LPAR1, SGK1, TRPS1, LPP, DHRS3, MECOM, NREP, GLUL, ZFHX3, ROBO1, JAG1, MAP1B, DST, SEMA3C, SLIT2, ZFP36L1,
PRKCSH, TEAD1, KLF4, MYH10, SMIM29, DPYSL3, NBEA, PLXNA2, SULF2, CPE, PALLD, CHD6, CCND1, KLF6, RUNX1T1, PSD3, NEDD4L, TNS3, SELENOP, RUNX1, SATB1, ABLIM1, VIM, ALCAM, ZBTB20,
BTG2, MYLK, ANK2, PLXDC2, SESN3, PTPRD, NELL2, NUAK1, ENC1, NAV1, FAT1, IRS1, FLNB, PRKCA, CXCL12, PLPPR3, TGFBR3, MSI2, PLCB1, LIFR, KIT, EFNA5, PHLDA1, ETV1, SPARC,
ANK1, MAF, ENAH, CAVIN2, ABCA1, HOOK2, RND3, COL1A1, CD9, NRIP1, KIAA1217, MGLL, NCAM1, ATP2B4, SULF1, AKAP12, METAP2, ID1, LMO4, CADPS2, TRIB2, SSBP2, COL5A1, NR4A2, IRS2,
PDE4B, NDRG1, CYP1B1, VAV3, BASP1, TNIK, FLRT2, BCL6, SMARCA2, TRAF3, FOXO1, EBF1, FRMD4A, PTPRF, NTRK2, SORL1, CRIM1, NR3C1, TUBA1A, ARL4C, CCN2, PDE4D, TINAGL1, DUSP12, COL4A2,
SOX5, NFIX, RHOB, NR2F1, MAFB, CFH, ATXN1, PDCD4, SYNE1, KCNMA1, CELSR1, PDPK1, EGFR, CAMK2N1, PLK2, SEMA6A, FBN1, GSN, BTG1, HDAC9, MYC, LAMC1, PTN, NEDD9, FHL2,
PRSS23, COL4A1, ETS1, SYT1, CNKSR3, CDKN1A, PKN1, SOCS2, CHEK2, CDH11, PCDHB16, PMEPA1, SLC40A1, PDGFRA, AHNAK, SEMA5A, RBMS3, PTPRK, PDZRN3, TENM4, ABAT, MTUS1, PRICKLE1, MYCBP2, PLOD2,
THRB, GATD3, SVIL, GNAS, SORT1, SYNE2, UTRN, PTPRM, CEMIP2, CCN1, JUP, ADD3, COL5A2, PDGFC, ETS2, FZD7, ITGA6, FZD9, EMP1, RBPMS, ANXA1, MEST, SORBS1, TNC, NIBAN1,
CDK6, COL3A1, PBX3, CA2, MYOF, CUX1, CKB, MTSS1, PRKAR2B, HIF1A, JARID2, TSPAN5, ZNF462, TRIO, MYO10, SOX6, TGFBR2, PIGU, MXI1, FBXO32, FOSL2, SDC2, GRB10
